Organism: Caenorhabditis elegans
Source: WormEnrichr library GO Biological Process AutoRIF Predicted zscore
Set type: genes predicted for the term from their co-expression with genes already linked to it

Genes (200):
abi-1, ani-1, ani-2, ari-1.4, asps-1, athp-1, bath-30, brf-1, C08F8.3, C16C8.12, C27D9.1, C28A5.1, C30G12.6, C49F5.6, C50B6.3, C50E3.5, C50F2.2, cbd-1, cdc-25.1, cec-10, cep-1, cey-3, chl-1, chs-1, citk-2,
clk-2, cpb-3, cpg-1, cpg-4, cye-1, cyk-4, cyp-31A3, D1044.6, daf-18, deps-1, dgtr-1, dna-2, dnsn-1, dog-1, dsb-2, duo-1, duo-3, egg-3, egg-4, egg-5, egg-6, F26G1.1, F46B6.5, F54E12.2, F56C9.6,
fbxa-206, fem-3, gei-14, gla-3, gld-3, glh-2, glh-3, glp-1, gon-14, gon-4, gsox-1, gyg-2, H04D03.2, har-2, hcp-1, hcp-2, hcp-4, herd-1, heri-1, him-1, him-17, hira-1, hmg-12, hop-1, hpo-40,
hpr-17, hrde-1, hrpk-2, hsr-9, htp-3, icp-1, ifet-1, ima-1, ima-2, ints-2, inx-22, isw-1, K09E3.7, K11H3.4, K12D12.5, klc-1, klp-18, klp-19, let-99, lex-1, lin-54, lotr-1, M01F1.8, mbtr-1, mcm-10,
meg-4, memi-1, memi-2, memi-3, mes-4, mex-1, mex-5, mina-1, mip-1, mip-2, morc-1, mre-11, msh-6, mut-7, nefr-1, nemp-1, nfx-1, nmy-2, nos-1, npp-10, npp-14, ntl-2.2, oma-2, oops-1, orc-1,
orc-4, pid-5, plk-1, plk-2, pold-1, pole-1, prg-1, puf-11, puf-3, puf-5, puf-6, puf-8, R04D3.3, R06C7.2, R07B7.2, R119.1, rad-54.L, rcor-1, rev-3, rga-3, rme-2, rmh-1, rnp-8, rpap-2, rsa-2,
rtel-1, scc-1, sep-1, set-14, smc-5, smc-6, smgl-2, snpc-1.2, snpc-4, spd-2, spn-4, sqv-5, such-1, sumv-1, sun-1, syp-5, T05F1.2, T07C4.3, T12C9.7, T13F2.6, T22D1.5, T24D1.2, tbcd-1, tcab-1, tdc-1,
tim-1, usip-1, usp-48, W03C9.2, W05F2.6, W06B4.1, wago-1, wago-4, wdr-5.3, wee-1.3, wrn-1, xnd-1, xpf-1, Y43E12A.3, Y53F4B.9, ythc-2, zif-1, zim-3, zipt-7.1, ZK616.5, ZK973.1, ztf-1, ztf-8, zwl-1, zyg-9

Gene set: homologous chromosome segregation (GO:0045143)
